Organism: Homo sapiens
Source: Harmonizome dataset dbGAP Gene-Trait Associations
Set type: trait
Association: gene-trait associations curated from genetic association studies
Measurement: genetic association by data aggregation from genome-wide association and other genetic association studies

Genes (1):
AK9

Set: Hepatitis C
A viral infectious disease that results_in inflammation located_in liver, has_material_basis_in Hepatitis C virus, which is transmitted_by blood from an infected person enters the body of an uninfected person. The infection has_symptom fever, has_symptom fatigue, has_symptom loss of appetite, has_symptom nausea, has_symptom vomiting, has_symptom abdominal pain, has_symptom clay-colored bowel movements, has_symptom joint pain, and has_symptom jaundice. (Human Disease Ontology, DOID_1883)
